Organism: Xenopus tropicalis
Source: Alliance of Genome Resources disease annotations
Evidence codes: IEA electronic annotation

Associated genes (1):
- nos1 (nitric oxide synthase 1): implicated via orthology, IEA based on Nos1 (Mmu)

Disease: hypertrophic pyloric stenosis
A pyloric stenosis characterized by the enlargement of the muscle surrounding the pylorus, causing severe projectile non-bilious vomiting.
Identifier: DOID:12638
Synonyms: congenital hypertrophic pyloric stenosis; congenital or infantile stricture of pylorus; MIM:PS179010
Parent terms: is a pyloric stenosis
